IgE binding
Sus scrofa, Gene Ontology annotations

Binding to an immunoglobulin of the IgE isotype.

Identifier: GO:0019863
Parent terms: is a immunoglobulin binding
Aspect: molecular function
Evidence codes: IBA biological aspect of ancestor; IEA electronic annotation

Genes annotated directly (3):
- FCER1A (Fc epsilon receptor Ia): enables, IBA; IEA
- FCER1G (Fc epsilon receptor Ig): contributes to, IEA
- MS4A2 (membrane spanning 4-domains A2): contributes to, IEA
